GO term: triose-phosphate isomerase activity
Species: Xenopus laevis
Database: Gene Ontology annotations
Description: Catalysis of the reaction: D-glyceraldehyde 3-phosphate = dihydroxyacetone phosphate.
Identifier: GO:0004807
Parent terms: is a intramolecular oxidoreductase activity, interconverting aldoses and ketoses
Aspect: molecular function
Evidence codes: IEA electronic annotation; ISS sequence or structural similarity

Genes annotated directly (2):
- tpi1.S (triosephosphate isomerase 1 S homeolog): enables, IEA; ISS
- tpi1.L (triosephosphate isomerase 1 L homeolog): enables, IEA
